Organism: Saccharomyces cerevisiae
Source: YeastEnrichr library PPI Hubs BioGRID 2018
Set type: interaction partners of the named gene

Genes (74):
AIM4, ATG19, BFR1, BRE5, CBF5, CDC28, CMK1, CNA1, DHH1, EGH1, FPR1, GCN5, GTR1, HOG1, IRC20, KIN82, KSP1, LSM8, MCK1, MCM2, MCM4, MCM6, MCM7, MMS22, MYO1,
NUP192, PAT1, PFK1, PHO85, PMP1, PRP40, PRP6, PSK2, PSR2, PUF2, PUF3, RIM11, RLP7, RPL16A, RPN1, RPN10, RPN11, RPS10A, RPS22A, RPT5, RSP5, RTK1, RVB1, RVB2, RVS167,
SAM1, SAM50, SBP1, SET4, SIT4, SMT3, SNF1, SPT15, SPT21, SPT7, SPT8, SSB1, SSB2, SSM4, SWE1, TEF1, TIF2, TMA46, TOM1, TOS3, TPK1, UBP3, URN1, VID24

Gene set: PFK2
